Set: PMC2833108__F7
Species: Homo sapiens
Database: Harmonizome dataset PFOCR Pathway Figure Associations 2023
Description: TNFSFR and NFKB signaling activation during macrophage activation: CpG late responses (Pathway Figure Optical Character Recognition, )
Study: PMC2833108
Link: https://pfocr.wikipathways.org/figures/PMC2833108__F7.html
Set type: pathway

Genes (17):
TNF, CASP7, TRADD, TAB1, FADD, JUN, TRAF1, FOS, MYD88, CASP6, TRAF6, CASP9, CAD, CASP3, TRAF3, CD40, CASP8
